gallbladder adenocarcinoma
Homo sapiens, Harmonizome dataset DISEASES Text-mining Gene-Disease Association Evidence Scores

A gallbladder carcinoma that derives_from epithelial cells of glandular origin. (Human Disease Ontology, DOID_3500)

Set type: disease
Association: gene-disease associations from automated text-mining of biomedical literature
Measurement: association by text-mining

Genes (81):
PDIA2, EPHA7, CCT2, FCGBP, C19orf48P, MUC5B, MUC1, FBXO8, MUC2, MTDH, FGFBP1, ERP29, MSI1, HTATIP2, CCN5, TP53, MUC4, HDGF, ABCB4, MCAM, GDF9, PEG10, TSG101, KRT7, C2,
GBA1, HRAS, CDC6, BBC3, MUC6, SRC, ABCC3, MKI67, DROSHA, EZH2, KRT20, CYP27A1, ERBB2, AFP, CDX2, NKX2-1, AMY2A, CDH3, BMPR1A, KRT8, MCM2, PSCA, S1PR1, S100P, PPY,
ARG1, CDKN2A, CD82, PTGS2, ANKRD11, TYK2, PNLIP, MCM7, CHGA, AKT1, EPHA2, WAPL, ALPG, ALPP, ALPL, LYZ, ANXA1, DICER1, EGFR, ANXA2, HGF, XPC, CD9, MTOR, VHL,
BAX, EZR, CALR, SST, SELE, NFE2L2
